# negative regulation of lysosomal protein catabolic process

Organism: Mus musculus
Source: Gene Ontology annotations
Aspect: biological process
Evidence codes: IEA electronic annotation; IMP mutant phenotype; ISO sequence orthology; ISS sequence or structural similarity

Any process that stops, prevents or reduces the frequency, rate or extent of lysosomal protein catabolic process.

Genes annotated directly (4):
- Laptm4b (lysosomal-associated protein transmembrane 4B): involved in, ISS; ISO
- Mgat3 (mannoside acetylglucosaminyltransferase 3): acts upstream of or within, IMP (negatively regulates lysosomal protein catabolic process) PMID:25592972; IMP (negatively regulates lysosomal protein catabolic process) PMID:26467158
- Usp8 (ubiquitin specific peptidase 8): involved in, IEA; ISO
- Vps35 (VPS35 retromer complex component): involved in, IMP (occurs in dopaminergic neuron; occurs in adult organism; occurs in substantia nigra pars compacta; has input Lamp2) PMID:26203154

Identifier: GO:1905166
Synonyms: down regulation of cellular protein breakdown in lysosome; down regulation of cellular protein catabolic process in lysosome; down regulation of cellular protein catabolism in lysosome; down regulation of cellular protein degradation in lysosome; down regulation of lysosomal protein catabolic process; down regulation of lysosomal protein catabolism
Parent terms: is a negative regulation of protein catabolic process in the vacuole; is a regulation of lysosomal protein catabolic process
Regulates: negatively regulates lysosomal protein catabolic process
